progressive familial heart block type IB
Xenopus tropicalis, Alliance of Genome Resources disease annotations

A progressive familial heart block characterized by that has material basis in heterozygous mutation in the TRPM4 gene on chromosome 19q13.

Identifier: DOID:0111076
Synonyms: PFHB1B; PFHBIB; progressive familial heart block type 1B
Parent terms: is a autosomal dominant disease; is a Progressive Familial Heart Block Type I
Evidence codes: IEA electronic annotation

Associated genes (1):
- trpm4 (transient receptor potential cation channel, subfamily M, member 4): implicated via orthology, IEA based on TRPM4 (Hsa)
